Organism: Homo sapiens
Source: Harmonizome dataset GO Biological Process Annotations 2025
Set type: biological process
Association: gene-biological process associations from curated gene annotations
Measurement: association by literature curation

Genes (10):
- ADGRB3 (adhesion G protein-coupled receptor B3)
- ANKS1A (ankyrin repeat and sterile alpha motif domain containing 1A)
- APP (amyloid beta precursor protein)
- C1QA (complement C1q A chain)
- C3 (complement C3)
- CX3CL1 (C-X3-C motif chemokine ligand 1)
- EPHA8 (EPH receptor A8)
- FARP2 (FERM, ARH/RhoGEF and pleckstrin domain protein 2)
- RND1 (Rho family GTPase 1)
- SCARF1 (scavenger receptor class F member 1)

Gene list: neuron remodeling
The developmentally regulated remodeling of neuronal projections such as pruning to eliminate the extra dendrites and axons projections set up in early stages of nervous system development. (Gene Ontology, GO_0016322)
Link: http://amigo.geneontology.org/amigo/term/GO:0016322
